Organism: Danio rerio
Source: Gene Ontology annotations
Aspect: biological process
Evidence codes: IBA biological aspect of ancestor; IEA electronic annotation; ISS sequence or structural similarity

Genes annotated directly (5):
- ddrgk1 (DDRGK domain containing 1): involved in, ISS
- retreg1: involved in, IEA; IBA
- retreg3: involved in, IEA
- ufl1 (UFM1-specific ligase 1): involved in, ISS; IBA
- ufm1 (ubiquitin-fold modifier 1): involved in, ISS; IBA

Genes annotated directly: involved in, IBA (9):
- atg9b (autophagy related 9B)
- bnip3 (BCL2 interacting protein 3)
- bnip4 (BCL2 interacting protein 4)
- retreg2
- snx30 (sorting nexin family member 30)
- snx7 (sorting nexin 7)
- sting1 (stimulator of interferon response cGAMP interactor 1)
- tex264b (testis expressed 264, ER-phagy receptor b)
- ufc1 (ubiquitin-fold modifier conjugating enzyme 1)

GO term: reticulophagy
The selective autohagy process in which parts of the endoplasmic reticulum are loaded into autophagosomes, delivered to the vacuole, and degraded in response to changing cellular conditions.
Identifier: GO:0061709
Synonyms: autophagy of the endoplasmic reticulum; autophagy of the ER; endoplasmic reticulum autophagy; ER autophagy; ER-phagy
Parent terms: is a macroautophagy
